Disease: ulnar-mammary syndrome
Species: Mus musculus
Database: Rat Genome Database disease ontology annotations
Description: A syndrome that is characterized by posterior limb deficiencies or duplications, apocrine/mammary gland hypoplasia and, or dysfunction, abnormal dentition, delayed puberty in males, and genital anomalies and that has material basis in heterozygous mutation in the TBX3 gene.
Identifier: DOID:0060614
Synonyms: Pallister ulnar-mammary syndrome; Schinzel syndrome; ulnar-mammary syndrome of Pallister; UMS
Parent terms: is a autosomal dominant disease; is a syndrome; is a breast disease; is a Multiple Abnormalities
Evidence codes: IAGP association of genotype and phenotype; ISO sequence orthology

Genes annotated directly (1):
- Tbx3 (T-box 3): IAGP from MouseDO; ISO from OMIM; ISO from ClinVar PMID:11689487; 1 more
